# Elevated expression in Esophageal suprabasal cells (cell type) (part 1 of 2)

Organism: Homo sapiens
Source: Human Protein Atlas

Genes (813):
- A2ML1 (alpha-2-macroglobulin like 1): (group enriched, 1299.8 nCPM)
- AACS: (cell type enhanced, 95.0 nCPM)
- ABCA12: (cell type enhanced, 60.4 nCPM)
- ABTB3 (ankyrin repeat and BTB domain containing 3): (cell type enhanced, 670.6 nCPM)
- ACAT2: (cell type enhanced, 223.5 nCPM)
- ACP5: (cell type enhanced, 80.1 nCPM)
- ACTG1: (cell type enhanced, 7218.0 nCPM)
- ADAD2: (cell type enhanced, 27.2 nCPM)
- ADAM15: (cell type enhanced, 136.3 nCPM)
- ADAMTSL5: (cell type enhanced, 13.4 nCPM)
- ADGRF4: (cell type enhanced, 67.4 nCPM)
- ADH7: (cell type enhanced, 495.8 nCPM)
- ADPRS (ADP-ribosylserine hydrolase): (cell type enhanced, 119.8 nCPM)
- AGA: (cell type enhanced, 68.5 nCPM)
- AHNAK: (cell type enhanced, 1288.7 nCPM)
- AHNAK2 (AHNAK nucleoprotein 2): (cell type enhanced, 298.7 nCPM)
- AKR1A1: (cell type enhanced, 399.2 nCPM)
- AKR1B10: (cell type enhanced, 880.0 nCPM)
- AKR1B15: (cell type enhanced, 3.8 nCPM)
- ALAD: (cell type enhanced, 103.5 nCPM)
- ALDH3A1: (cell type enhanced, 1716.4 nCPM)
- ALDH3A2: (cell type enhanced, 252.2 nCPM)
- ALDH3B2: (group enriched, 260.3 nCPM)
- ALDH9A1: (cell type enhanced, 428.5 nCPM)
- ALOX15B: (cell type enhanced, 127.5 nCPM)
- ALS2CL: (cell type enhanced, 218.8 nCPM)
- ANAPC7: (cell type enhanced, 87.4 nCPM)
- ANKRD22: (cell type enhanced, 171.6 nCPM)
- ANKRD35: (cell type enhanced, 68.6 nCPM)
- ANXA2: (cell type enhanced, 5849.2 nCPM)
- ANXA8: (cell type enhanced, 67.6 nCPM)
- AP2S1: (cell type enhanced, 1042.9 nCPM)
- APRT (adenine phosphoribosyltransferase): (cell type enhanced, 1171.5 nCPM)
- AQP3: (cell type enhanced, 7328.2 nCPM)
- ARHGEF4: (cell type enhanced, 165.2 nCPM)
- ARL4D: (cell type enhanced, 411.6 nCPM)
- ARPC2: (cell type enhanced, 2017.3 nCPM)
- ARPC5L: (cell type enhanced, 457.8 nCPM)
- ARSF: (cell type enhanced, 9.7 nCPM)
- ARSH: (cell type enhanced, 2.9 nCPM)
- ATP5F1A (ATP synthase F1 subunit alpha): (cell type enhanced, 839.8 nCPM)
- ATP5F1B: (cell type enhanced, 1098.0 nCPM)
- ATP5F1C: (cell type enhanced, 717.4 nCPM)
- ATP5F1D: (cell type enhanced, 1468.0 nCPM)
- ATP5MC1: (cell type enhanced, 797.2 nCPM)
- ATP5MC3: (cell type enhanced, 1722.4 nCPM)
- ATP5MF: (cell type enhanced, 844.4 nCPM)
- ATP5MJ: (cell type enhanced, 1177.6 nCPM)
- ATP5MK (ATP synthase membrane subunit k): (cell type enhanced, 1633.0 nCPM)
- ATP5PB: (cell type enhanced, 586.0 nCPM)
- ATP5PD: (cell type enhanced, 1018.9 nCPM)
- ATP5PF: (cell type enhanced, 1306.6 nCPM)
- ATP5PO: (cell type enhanced, 989.4 nCPM)
- ATP6V1F (ATPase H+ transporting V1 subunit F): (cell type enhanced, 1029.7 nCPM)
- B3GNT5: (cell type enhanced, 342.1 nCPM)
- BAK1: (cell type enhanced, 40.3 nCPM)
- BARX2: (cell type enhanced, 515.9 nCPM)
- BBOX1: (cell type enhanced, 79.3 nCPM)
- BDKRB1: (cell type enhanced, 24.8 nCPM)
- BHLHE40: (cell type enhanced, 739.4 nCPM)
- BICD2 (BICD cargo adaptor 2): (cell type enhanced, 113.7 nCPM)
- BLOC1S2: (cell type enhanced, 287.6 nCPM)
- BLVRA: (cell type enhanced, 155.8 nCPM)
- BNIPL: (group enriched, 350.6 nCPM)
- BOK: (cell type enhanced, 63.0 nCPM)
- BOP1: (cell type enhanced, 51.9 nCPM)
- BRK1: (cell type enhanced, 870.9 nCPM)
- BSPRY: (cell type enhanced, 155.3 nCPM)
- BTF3: (cell type enhanced, 2694.2 nCPM)
- C19orf33: (cell type enhanced, 878.3 nCPM)
- C19orf53: (cell type enhanced, 652.1 nCPM)
- C19orf73: (cell type enhanced, 8.7 nCPM)
- C1orf116: (cell type enhanced, 127.9 nCPM)
- C1orf210: (cell type enhanced, 49.6 nCPM)
- C1orf74: (cell type enhanced, 5.2 nCPM)
- C1QBP: (cell type enhanced, 627.3 nCPM)
- CA12: (cell type enhanced, 378.5 nCPM)
- CALML3: (group enriched, 5507.7 nCPM)
- CALML5: (cell type enhanced, 168.0 nCPM)
- CAPG: (cell type enhanced, 617.5 nCPM)
- CAPN1: (cell type enhanced, 470.9 nCPM)
- CARD14: (cell type enhanced, 48.9 nCPM)
- CARD6: (cell type enhanced, 34.4 nCPM)
- CASTOR1: (cell type enhanced, 68.4 nCPM)
- CBLC: (cell type enhanced, 152.3 nCPM)
- CBR1: (cell type enhanced, 458.4 nCPM)
- CBR3: (cell type enhanced, 375.5 nCPM)
- CCDC12: (cell type enhanced, 427.6 nCPM)
- CCDC120: (cell type enhanced, 53.7 nCPM)
- CCDC124: (cell type enhanced, 181.9 nCPM)
- CCDC167: (cell type enhanced, 131.4 nCPM)
- CCL20: (cell type enhanced, 647.9 nCPM)
- CCL26: (cell type enhanced, 7.4 nCPM)
- CCND1: (cell type enhanced, 337.2 nCPM)
- CD164L2: (cell type enhanced, 46.9 nCPM)
- CD24: (cell type enhanced, 3732.4 nCPM)
- CD82: (cell type enhanced, 393.4 nCPM)
- CD9: (cell type enhanced, 3292.3 nCPM)
- CDA: (cell type enhanced, 458.2 nCPM)
- CDC42EP1: (cell type enhanced, 126.6 nCPM)
- CDCP1: (cell type enhanced, 213.1 nCPM)
- CDH16: (cell type enhanced, 54.0 nCPM)
- CDKN1A: (cell type enhanced, 571.5 nCPM)
- CDKN2B: (cell type enhanced, 283.8 nCPM)
- CEACAM1: (cell type enhanced, 197.5 nCPM)
- CENPX (centromere protein X): (cell type enhanced, 275.9 nCPM)
- CERS3: (group enriched, 357.9 nCPM)
- CERS4: (cell type enhanced, 194.9 nCPM)
- CFAP20DC: (cell type enhanced, 109.3 nCPM)
- CHCHD1: (cell type enhanced, 234.0 nCPM)
- CHCHD2: (cell type enhanced, 1814.9 nCPM)
- CHMP1A: (cell type enhanced, 145.9 nCPM)
- CHMP2A: (cell type enhanced, 602.4 nCPM)
- CHMP4B: (cell type enhanced, 592.3 nCPM)
- CIAO2B: (cell type enhanced, 997.1 nCPM)
- CINP: (cell type enhanced, 121.8 nCPM)
- CKMT1A (creatine kinase, mitochondrial 1A): (cell type enhanced, 99.9 nCPM)
- CKMT1B: (cell type enhanced, 86.9 nCPM)
- CLCA2: (cell type enhanced, 480.0 nCPM)
- CLDN4: (cell type enhanced, 2044.2 nCPM)
- CLIC3: (cell type enhanced, 1184.2 nCPM)
- CLPP: (cell type enhanced, 169.9 nCPM)
- CLTB: (cell type enhanced, 2587.4 nCPM)
- CNIH4: (cell type enhanced, 278.5 nCPM)
- COA3: (cell type enhanced, 706.8 nCPM)
- COA4: (cell type enhanced, 250.8 nCPM)
- COA6: (cell type enhanced, 137.3 nCPM)
- COMMD8: (cell type enhanced, 154.1 nCPM)
- COMMD9: (cell type enhanced, 91.8 nCPM)
- COMT: (cell type enhanced, 668.0 nCPM)
- COMTD1: (cell type enhanced, 465.6 nCPM)
- COPS6: (cell type enhanced, 345.2 nCPM)
- COPS9: (cell type enhanced, 755.4 nCPM)
- COPZ1: (cell type enhanced, 310.5 nCPM)
- COX4I1: (cell type enhanced, 3208.9 nCPM)
- COX5A: (cell type enhanced, 1112.9 nCPM)
- COX5B: (cell type enhanced, 2249.9 nCPM)
- COX6B1: (cell type enhanced, 2038.1 nCPM)
- COX7B: (cell type enhanced, 1961.9 nCPM)
- CPNE3: (cell type enhanced, 419.9 nCPM)
- CPTP: (cell type enhanced, 67.2 nCPM)
- CRABP2: (group enriched, 4577.3 nCPM)
- CRB3: (cell type enhanced, 173.2 nCPM)
- CRYBG1 (crystallin beta-gamma domain containing 1): (cell type enhanced, 575.3 nCPM)
- CRYBG2: (cell type enhanced, 172.3 nCPM)
- CSRP2: (cell type enhanced, 280.1 nCPM)
- CSTA: (group enriched, 49103.0 nCPM)
- CSTF2: (cell type enhanced, 54.8 nCPM)
- CTAG2: (cell type enhanced, 8.2 nCPM)
- CTNNBIP1: (group enriched, 1436.5 nCPM)
- CWH43: (cell type enhanced, 77.4 nCPM)
- CXCL17: (cell type enhanced, 705.0 nCPM)
- CYC1: (cell type enhanced, 605.9 nCPM)
- CYCS: (cell type enhanced, 1228.9 nCPM)
- CYP2C18: (cell type enhanced, 13.3 nCPM)
- CYP4B1: (cell type enhanced, 139.5 nCPM)
- CYP4F12: (cell type enhanced, 60.5 nCPM)
- CYP4F22 (cytochrome P450 family 4 subfamily F member 22): (cell type enhanced, 31.3 nCPM)
- DAPL1: (cell type enhanced, 1285.0 nCPM)
- DAPP1: (cell type enhanced, 208.0 nCPM)
- DBI: (cell type enhanced, 4734.8 nCPM)
- DBNDD1 (dysbindin domain containing 1): (cell type enhanced, 36.8 nCPM)
- DBNL: (cell type enhanced, 366.6 nCPM)
- DCTD: (cell type enhanced, 114.3 nCPM)
- DCTN2: (cell type enhanced, 309.3 nCPM)
- DCTN3: (cell type enhanced, 357.4 nCPM)
- DDIT4: (cell type enhanced, 1521.5 nCPM)
- DDX41: (cell type enhanced, 64.5 nCPM)
- DEF8: (cell type enhanced, 96.0 nCPM)
- DEGS2: (cell type enhanced, 243.0 nCPM)
- DENND2C: (cell type enhanced, 996.6 nCPM)
- DENND2D: (cell type enhanced, 99.3 nCPM)
- DESI1 (desumoylating isopeptidase 1): (cell type enhanced, 225.6 nCPM)
- DHCR24: (cell type enhanced, 371.8 nCPM)
- DHCR7 (7-dehydrocholesterol reductase): (cell type enhanced, 66.9 nCPM)
- DMRTA1: (cell type enhanced, 27.8 nCPM)
- DNASE1L3: (cell type enhanced, 98.2 nCPM)
- DOHH: (cell type enhanced, 47.8 nCPM)
- DOK4: (cell type enhanced, 46.0 nCPM)
- DQX1: (cell type enhanced, 6.6 nCPM)
- DRAP1: (cell type enhanced, 472.9 nCPM)
- DSC2: (cell type enhanced, 1659.0 nCPM)
- DSC3: (cell type enhanced, 534.3 nCPM)
- DSG3: (group enriched, 3206.1 nCPM)
- DSG4 (desmoglein 4): (cell type enhanced, 1.6 nCPM)
- DSP: (cell type enhanced, 3402.7 nCPM)
- DUOX1: (cell type enhanced, 236.1 nCPM)
- DUOXA1: (cell type enhanced, 179.5 nCPM)
- DUSP22: (cell type enhanced, 176.9 nCPM)
- DUSP23: (cell type enhanced, 257.2 nCPM)
- DUSP7: (cell type enhanced, 79.8 nCPM)
- DYNAP: (group enriched, 101.1 nCPM)
- DYNLL1: (cell type enhanced, 5019.2 nCPM)
- DYNLT1: (cell type enhanced, 739.4 nCPM)
- DYNLT3: (cell type enhanced, 476.8 nCPM)
- EBPL: (cell type enhanced, 509.7 nCPM)
- ECHS1: (cell type enhanced, 449.0 nCPM)
- EDAR: (cell type enhanced, 22.0 nCPM)
- EDF1: (cell type enhanced, 1512.5 nCPM)
- EEF1B2: (cell type enhanced, 3042.7 nCPM)
- EFNA3: (cell type enhanced, 119.0 nCPM)
- EFS: (cell type enhanced, 39.9 nCPM)
- EGFL6: (cell type enhanced, 36.9 nCPM)
- EHD3: (cell type enhanced, 44.7 nCPM)
- EHF: (cell type enhanced, 837.8 nCPM)
- EI24: (cell type enhanced, 284.1 nCPM)
- EIF3I: (cell type enhanced, 522.4 nCPM)
- EIF3K: (cell type enhanced, 1086.6 nCPM)
- EIF4EBP1: (cell type enhanced, 550.3 nCPM)
- EIF5AL1: (cell type enhanced, 27.2 nCPM)
- EIF6: (cell type enhanced, 203.5 nCPM)
- ELOVL1 (ELOVL fatty acid elongase 1): (cell type enhanced, 270.3 nCPM)
- ELOVL4: (cell type enhanced, 89.4 nCPM)
- EML3: (group enriched, 212.9 nCPM)
- ENO1: (cell type enhanced, 2329.2 nCPM)
- ENSA: (cell type enhanced, 1066.1 nCPM)
- ENSG00000258691: (cell type enhanced, 10.2 nCPM)
- ENSG00000289700: (cell type enhanced, 35.4 nCPM)
- EPGN: (cell type enhanced, 105.8 nCPM)
- EPHA2: (cell type enhanced, 325.0 nCPM)
- EPHB3: (cell type enhanced, 58.0 nCPM)
- EPHX3: (group enriched, 198.5 nCPM)
- EPN3: (cell type enhanced, 45.4 nCPM)
- ERG28: (cell type enhanced, 275.7 nCPM)
- ESRP1: (cell type enhanced, 236.1 nCPM)
- ESRP2: (cell type enhanced, 100.3 nCPM)
- ETFB: (cell type enhanced, 493.5 nCPM)
- EVPL: (group enriched, 348.3 nCPM)
- F12: (cell type enhanced, 132.7 nCPM)
- FAABTP: (cell type enhanced, 62.3 nCPM)
- FABP12: (cell type enhanced, 58.2 nCPM)
- FABP5: (cell type enhanced, 12602.8 nCPM)
- FADD: (cell type enhanced, 43.2 nCPM)
- FADS6: (cell type enhanced, 7.9 nCPM)
- FAHD1: (cell type enhanced, 85.9 nCPM)
- FAM110A: (cell type enhanced, 75.5 nCPM)
- FAM110C: (cell type enhanced, 111.0 nCPM)
- FAM162A: (cell type enhanced, 1359.5 nCPM)
- FAM174C: (cell type enhanced, 204.0 nCPM)
- FAM25G: (cell type enhanced, 1.6 nCPM)
- FAM3B: (cell type enhanced, 306.1 nCPM)
- FAT2: (cell type enhanced, 76.1 nCPM)
- FDPS: (cell type enhanced, 535.2 nCPM)
- FDXR: (cell type enhanced, 90.6 nCPM)
- FERMT1: (cell type enhanced, 188.5 nCPM)
- FGFBP1: (cell type enhanced, 1381.5 nCPM)
- FGFR3: (cell type enhanced, 128.9 nCPM)
- FKBP1C (FKBP prolyl isomerase family member 1C): (cell type enhanced, 1.2 nCPM)
- FKBP4: (cell type enhanced, 243.2 nCPM)
- FNTA: (cell type enhanced, 179.1 nCPM)
- FOSL1: (cell type enhanced, 567.5 nCPM)
- FOXE1: (cell type enhanced, 8.1 nCPM)
- FOXN1: (cell type enhanced, 28.8 nCPM)
- FRMD6: (cell type enhanced, 537.8 nCPM)
- FSCN1: (cell type enhanced, 109.5 nCPM)
- FUT2: (cell type enhanced, 87.8 nCPM)
- FUT6 (fucosyltransferase 6): (cell type enhanced, 48.8 nCPM)
- FZD10: (cell type enhanced, 23.5 nCPM)
- G6PD: (cell type enhanced, 163.7 nCPM)
- GADD45GIP1 (GADD45G interacting protein 1): (cell type enhanced, 582.3 nCPM)
- GALK1: (cell type enhanced, 92.1 nCPM)
- GAPDH: (cell type enhanced, 9709.9 nCPM)
- GBP6: (group enriched, 1774.8 nCPM)
- GET3: (cell type enhanced, 190.5 nCPM)
- GGCT: (cell type enhanced, 386.5 nCPM)
- GGT6: (cell type enhanced, 118.4 nCPM)
- GGTA1: (cell type enhanced, 148.9 nCPM)
- GIPC1: (cell type enhanced, 624.5 nCPM)
- GJA1: (cell type enhanced, 147.6 nCPM)
- GJB2: (group enriched, 1989.0 nCPM)
- GJB3: (group enriched, 241.6 nCPM)
- GJB5 (gap junction protein beta 5): (cell type enhanced, 302.1 nCPM)
- GLRX3: (cell type enhanced, 319.3 nCPM)
- GLTP: (cell type enhanced, 1065.1 nCPM)
- GM2A: (cell type enhanced, 115.4 nCPM)
- GNB2: (cell type enhanced, 574.4 nCPM)
- GOLGA6L9: (cell type enhanced, 3.8 nCPM)
- GPR157: (cell type enhanced, 132.7 nCPM)
- GPR15LG: (cell type enhanced, 2234.0 nCPM)
- GPR87: (cell type enhanced, 139.4 nCPM)
- GPX2 (glutathione peroxidase 2): (cell type enhanced, 496.6 nCPM)
- GRB7: (cell type enhanced, 174.9 nCPM)
- GRHL1 (grainyhead like transcription factor 1): (cell type enhanced, 303.9 nCPM)
- GRHL3: (cell type enhanced, 251.2 nCPM)
- GRN: (cell type enhanced, 1204.5 nCPM)
- GRPEL1: (cell type enhanced, 170.9 nCPM)
- GSDMC: (cell type enhanced, 2.8 nCPM)
- GSTA4: (cell type enhanced, 298.3 nCPM)
- GSTP1: (cell type enhanced, 12507.9 nCPM)
- GTF2H5: (cell type enhanced, 392.1 nCPM)
- GTF3C6 (general transcription factor IIIC subunit 6): (cell type enhanced, 379.6 nCPM)
- GUCY2D: (cell type enhanced, 15.2 nCPM)
- GUK1: (cell type enhanced, 2046.9 nCPM)
- H3-3B: (cell type enhanced, 4929.4 nCPM)
- HAS3: (cell type enhanced, 92.4 nCPM)
- HBEGF: (cell type enhanced, 444.3 nCPM)
- HCAR3: (cell type enhanced, 42.0 nCPM)
- HCCS: (cell type enhanced, 68.4 nCPM)
- HEBP2: (cell type enhanced, 724.6 nCPM)
- HELZ2: (cell type enhanced, 40.7 nCPM)
- HEPHL1 (hephaestin like 1): (cell type enhanced, 16.8 nCPM)
- HES2: (cell type enhanced, 117.0 nCPM)
- HMGCS1: (cell type enhanced, 633.0 nCPM)
- HOXB1: (cell type enhanced, 1.7 nCPM)
- HR: (cell type enhanced, 29.3 nCPM)
- HRAS: (cell type enhanced, 57.1 nCPM)
- HS3ST1: (cell type enhanced, 183.7 nCPM)
- HS3ST3A1: (cell type enhanced, 95.4 nCPM)
- HS6ST2: (cell type enhanced, 154.9 nCPM)
- HSBP1: (cell type enhanced, 385.0 nCPM)
- HSD17B10: (cell type enhanced, 430.1 nCPM)
- HSD17B8: (cell type enhanced, 61.8 nCPM)
- HSPB1: (cell type enhanced, 24428.9 nCPM)
- HTATIP2: (cell type enhanced, 178.7 nCPM)
- ID1 (inhibitor of DNA binding 1): (cell type enhanced, 2030.4 nCPM)
- IFFO2: (cell type enhanced, 158.1 nCPM)
- IFI27: (cell type enhanced, 809.6 nCPM)
- IGFL1: (cell type enhanced, 117.6 nCPM)
- IGFL2: (cell type enhanced, 2.6 nCPM)
- IKBKE: (cell type enhanced, 47.5 nCPM)
- IL20RB: (cell type enhanced, 273.2 nCPM)
- IL34: (cell type enhanced, 62.2 nCPM)
- IL36G: (group enriched, 124.6 nCPM)
- IL36R: (cell type enhanced, 41.6 nCPM)
- IMP3: (cell type enhanced, 259.5 nCPM)
- IMPA2: (cell type enhanced, 407.8 nCPM)
- INKA1: (cell type enhanced, 58.6 nCPM)
- INPP1: (group enriched, 352.2 nCPM)
- IPPK: (cell type enhanced, 163.0 nCPM)
- IRF5 (interferon regulatory factor 5): (cell type enhanced, 20.1 nCPM)
- ITGAE: (cell type enhanced, 158.5 nCPM)
- ITPKC: (cell type enhanced, 758.4 nCPM)
- ITPRIP: (cell type enhanced, 236.7 nCPM)
- IVL (involucrin): (group enriched, 1049.9 nCPM)
- JOSD2: (cell type enhanced, 226.9 nCPM)
- JPT1: (cell type enhanced, 1069.5 nCPM)
- JUP: (cell type enhanced, 1555.8 nCPM)
- KCNK6: (cell type enhanced, 163.9 nCPM)
- KCNK7: (cell type enhanced, 128.9 nCPM)
- KDF1: (cell type enhanced, 44.9 nCPM)
- KLC3 (kinesin light chain 3): (cell type enhanced, 100.5 nCPM)
- KLF3: (cell type enhanced, 415.6 nCPM)
- KLF5: (cell type enhanced, 909.1 nCPM)
- KLF8: (cell type enhanced, 72.6 nCPM)
- KLK11: (cell type enhanced, 1082.2 nCPM)
- KLK8 (kallikrein related peptidase 8): (cell type enhanced, 76.6 nCPM)
- KLRG2: (cell type enhanced, 13.2 nCPM)
- KRT13: (group enriched, 146075.8 nCPM)
- KRT16: (cell type enhanced, 5797.7 nCPM)
- KRT17: (cell type enhanced, 2048.6 nCPM)
- KRT31: (cell type enhanced, 1.1 nCPM)
- KRT4 (keratin 4): (group enriched, 30263.3 nCPM)
- KRT5 (keratin 5): (group enriched, 8165.7 nCPM)
- KRT6A: (group enriched, 27326.1 nCPM)
- KRT6B: (group enriched, 6596.2 nCPM)
- KRT6C: (group enriched, 5141.4 nCPM)
- LAD1 (ladinin 1): (cell type enhanced, 110.5 nCPM)
- LAMTOR2: (cell type enhanced, 364.9 nCPM)
- LGALS7: (group enriched, 686.6 nCPM)
- LMAN2: (cell type enhanced, 594.1 nCPM)
- LORICRIN: (cell type enhanced, 1.8 nCPM)
- LPAR5: (cell type enhanced, 64.1 nCPM)
- LRATD1: (cell type enhanced, 163.4 nCPM)
- LRP10: (cell type enhanced, 303.9 nCPM)
- LRRC8A: (cell type enhanced, 294.8 nCPM)
- LRRC8E: (cell type enhanced, 22.0 nCPM)
- LSM1: (cell type enhanced, 189.4 nCPM)
- LTA4H: (cell type enhanced, 224.6 nCPM)
- LY6D: (group enriched, 15063.4 nCPM)
- LY6K: (cell type enhanced, 71.0 nCPM)
- LYPD3: (cell type enhanced, 4473.6 nCPM)
- MAB21L3: (cell type enhanced, 33.8 nCPM)
- MAL2: (cell type enhanced, 1251.6 nCPM)
- MALL: (cell type enhanced, 23.1 nCPM)
- MAP3K6: (cell type enhanced, 36.7 nCPM)
- MAP7D1: (cell type enhanced, 190.1 nCPM)
- MAPK13: (cell type enhanced, 262.2 nCPM)
- MAPK7: (cell type enhanced, 27.4 nCPM)
- MAPKAPK3 (MAPK activated protein kinase 3): (cell type enhanced, 122.7 nCPM)
- MBOAT2: (cell type enhanced, 523.1 nCPM)
- MCF2L2: (cell type enhanced, 449.0 nCPM)
- MCTS1: (cell type enhanced, 153.1 nCPM)
- MDFI: (cell type enhanced, 56.8 nCPM)
- MDH2: (cell type enhanced, 690.0 nCPM)
- MEAK7: (cell type enhanced, 76.5 nCPM)
- MED8: (cell type enhanced, 135.7 nCPM)
- MGST2: (cell type enhanced, 847.6 nCPM)
- MIB2: (cell type enhanced, 150.3 nCPM)
- MICALL1: (cell type enhanced, 80.4 nCPM)
- MIEN1: (cell type enhanced, 269.6 nCPM)
- MIF4GD: (cell type enhanced, 71.8 nCPM)
- MIX23 (mitochondrial matrix import factor 23): (cell type enhanced, 71.7 nCPM)
- MKNK2: (cell type enhanced, 320.3 nCPM)
- MPST (mercaptopyruvate sulfurtransferase): (cell type enhanced, 348.4 nCPM)
- MPZL2: (cell type enhanced, 942.7 nCPM)
- MREG: (cell type enhanced, 124.6 nCPM)
- MRGPRX3: (cell type enhanced, 2.6 nCPM)
- MRPL13: (cell type enhanced, 248.3 nCPM)
- MRPL17: (cell type enhanced, 137.8 nCPM)
- MRPL20: (cell type enhanced, 523.1 nCPM)
- MRPL27: (cell type enhanced, 271.6 nCPM)
- MRPL36: (cell type enhanced, 202.6 nCPM)
- MRPL37: (cell type enhanced, 174.5 nCPM)
- MRPL4: (cell type enhanced, 178.8 nCPM)
- MRPL51: (cell type enhanced, 661.2 nCPM)
- MRPL52: (cell type enhanced, 405.6 nCPM)
- MRPL58: (cell type enhanced, 97.4 nCPM)
- MRPS10: (cell type enhanced, 192.7 nCPM)
